# Regulation of Ubiquitin-Protein Transferase Activity (GO:0051438)

Organism: Homo sapiens
Source: Enrichr library GO Biological Process 2026
Set type: genes annotated to a Gene Ontology biological process
Resource: http://www.geneontology.org/

Genes (10):
- MAGEA2 (MAGE family member A2)
- FBXO5 (F-box protein 5)
- ABL1 (ABL proto-oncogene 1, non-receptor tyrosine kinase)
- DTX3L (deltex E3 ubiquitin ligase 3L)
- ARRDC3 (arrestin domain containing 3)
- CDKN2A (cyclin dependent kinase inhibitor 2A)
- MAGEC2 (MAGE family member C2)
- ARRDC4 (arrestin domain containing 4)
- BMI1 (BMI1 proto-oncogene, polycomb ring finger)
- RPS2 (ribosomal protein S2)
